Organism: Bos taurus
Source: Gene Ontology annotations
Aspect: biological process
Evidence codes: IBA biological aspect of ancestor; IEA electronic annotation

Genes annotated directly (1):
- GALR3 (galanin receptor 3): involved in, IBA; IEA

GO term: galanin-activated signaling pathway
The series of molecular signals generated as a consequence of the peptide neurotransmitter galanin binding to a cell surface receptor.
Identifier: GO:0090663
Synonyms: galanin-activated signalling pathway
Parent terms: is a neuropeptide signaling pathway
